microRNA set: Kcnh1
Species: Mus musculus
Database: miEAA, miRTarBase mature

microRNAs (4):
mmu-miR-26a-5p, mmu-miR-297a-5p, mmu-miR-3065-5p, mmu-miR-7b-5p
